histone H3-K9 acetylation
Homo sapiens, miEAA, miRPathDB GO Biological process mature

microRNAs (5):
- hsa-miR-145-5p
- hsa-miR-146a-5p
- hsa-miR-26a-5p
- hsa-miR-27a-3p
- hsa-miR-624-3p
